# prothoracic neuron

Organism: Drosophila melanogaster
Source: Alliance of Genome Resources curated wild-type expression

Any neuron (FBbt:00005106) that has its soma located in some prothoracic segment (FBbt:00000017).

Genes expressed here (1):
- ple (pale): (adult stage, in situ reporter) PMID:25955970

Further genes annotated to more specific terms (7):
- CCAP (Crustacean cardioactive peptide)
- dsx (doublesex)
- fru (fruitless)
- nan (nanchung)
- Root (Rootletin)
- SerT (Serotonin transporter)
- Trhn (Tryptophan hydroxylase neuronal)

Identifier: FBbt:00001984
Synonyms: thoracic T1 neuron
Parent terms: is a thoracic neuron
Child terms with annotated genes: larval prothoracic lch3 neuron (1); v''esA neuron (1); v''esB neuron (1); adult doublesex prB TN2 (male) neuron (1); adult doublesex prA TN2 (male) neuron (1); adult doublesex prC TN2 (male) neuron (1); adult fruitless vPR6 neuron (1); adult fruitless vPR13 neuron (1); adult fruitless dPR1 neuron (1); adult fruitless vPR1 neuron (1); serotonergic T1 neuron (3); adult fruitless vPR7 neuron (1); adult fruitless vPR9 neuron (1); larval prothoracic CCAP neuron (1)
